# positive regulation of microtubule depolymerization

Organism: Xenopus tropicalis
Source: Gene Ontology annotations
Aspect: biological process
Evidence codes: IEA electronic annotation

Any process that activates or increases the frequency, rate or extent of microtubule depolymerization.

Genes annotated directly (1):
- spast (spastin): acts upstream of or within, IEA

Identifier: GO:0031117
Synonyms: microtubule destabilization; positive regulation of microtubule disassembly; up regulation of microtubule depolymerization; up-regulation of microtubule depolymerization; upregulation of microtubule depolymerization
Parent terms: is a positive regulation of microtubule polymerization or depolymerization; is a regulation of microtubule depolymerization; is a positive regulation of protein depolymerization; is a positive regulation of supramolecular fiber organization
Regulates: positively regulates microtubule depolymerization
